Kinase: VRK1 (VRK serine/threonine kinase 1)
Species: Homo sapiens
Database: KEA3, BioGRID 2021 library
Content: binding partners from BioGRID

Interacting proteins (195):
PYM1, TFAP4, TRIM28, CYP1A1, RPS8, FASN, RPL13A, H3-4, H2BC14, HNRNPA1, USP14, SYNCRIP, SRP14, RPS25, RPL14, HSPA4, SRSF3, ALYREF, RBM25, DDX5, HNRNPD, TRIM21, RPL13, RPL9, GTF2E2,
RACGAP1, PARP1, RPL23A, H1-2, RPS11, CIT, RPL7, HNRNPU, RPL37A, DNAH2, HNRNPA3, IZUMO1, RPL24, RPL5, HMGA1, HNRNPF, DHX9, FAU, RPS3A, IGF2BP1, BIRC3, NBN, RPL31, H1-10, H1-4,
H2BC21, RPS15A, SFPQ, PRPF19, RPS18, HADHA, RPS29, DDX21, HSPA8, RPS17, TUBA1C, NUPR1, RPL28, NPM1, EVI5, PRKDC, RPL36, PCF11, RPS9, RPS15, RPS24, RPS7, RPL35A, TRMT1L, EGFR,
RPS14, RPL35, H2BC8, RPL27A, XRCC5, SNRPE, H3-3A, RNF8, NAP1L1, COIL, HSPD1, RPL21, RPL11, NVL, TRIM25, RPL6, MDC1, RPL29, RPL18, NUCB1, H4C7, H2AC14, NR2C2, RPL32, KIF14,
JUN, MAD1L1, RPL27, HNRNPC, USP47, VPS52, RPLP2, SRSF7, SETD5, HSD3B2, RPS3, RPL7A, DPYSL5, ZBTB42, PTBP1, FOXA1, CLIP2, H3C1, SNW1, RPL17, SMIM12, SERPINB5, XRCC6, SSRP1, DMP1,
RPL10A, H2AC6, H2BC26, SRSF6, H3C14, RPS27A, RPL26, MATR3, MACROH2A1, HNRNPM, FEN1, RPL36A, RPL30, TRAF2, CHTOP, H4C1, RPL22, HNRNPA2B1, DDX3X, VRK1, TNFAIP3, H2AZ2, RPS4X, RPS23, SSB,
PLEKHA4, CS, TP53, HSPA9, BANF1, SLC38A7, HMGA2, RPL3, RPL23, RPL34, SF3B5, RPS2, RPS16, AHCYL1, RPL19, RPS6, TOP2A, SNRNP27, BRD4, SUPT16H, NUCLEOLIN, RPS19, ATG16L1, SRPK2, DDX18,
RPL12, RPS26, SDR42E2, RPL8, RPS13, CBX3, ETAA1, RPS27, RPL4, FGB, RPL38, RPL15, TJP2, TUBB, H1-0, RPS20, RPLP0, RPL18A, RBMXL1, RPL10
